Organism: Rattus norvegicus
Source: miEAA, GO Annotations indirect mature

microRNAs (2):
rno-miR-206-3p, rno-miR-433-3p

microRNA set: connective tissue replacement involved in inflammatory response wound healing (GO:0002248)
